Disease: chromosome 5q deletion syndrome
Species: Danio rerio
Database: Alliance of Genome Resources disease annotations
Description: A chromosomal deletion syndrome characterized by severe macrocytic anemia erythroid hypoplasia in the bone marrow, hypolobated micromegakaryocytes and that has material basis in somatic deletion of 1 allele of the RPS14, MIR145, MIR146A and/or DDX41 genes on chromosome 5q.
Identifier: DOID:0090016
Synonyms: 5q deletion syndrome; 5q- syndrome; 5q- syndrome, refractory macrocytic anemia due to 5q deletion; MYELODYSPLASTIC SYNDROME ASSOCIATED WITH ISOLATED DEL(5Q); myelodysplastic syndrome associated with isolated del(5q) chromosome abnormality
Parent terms: is a chromosomal deletion syndrome; is a macrocytic anemia
Evidence codes: IEA electronic annotation; TAS traceable author statement

Associated genes (2):
- klf1 (KLF transcription factor 1): marker via orthology, IEA based on KLF1 (Hsa)
- rps14 (ribosomal protein S14): implicated, TAS (zf624) PMID:31540902 | implicated via orthology, IEA based on RPS14 (Hsa)
